Organism: Homo sapiens
Source: Enrichr library Rummagene signatures
Set type: gene sets mined from supplementary tables of open-access papers
Resource: https://rummagene.com/

Labelled down (250):
ABLIM3 ACOT8 ADAMTS9 ADNP ADRA1A AEBP1 AEN AFAP1 AGPAT2 AHNAK2 ALDH1L2 ANAPC4 APEH ARAP2 ARFRP1 ARHGAP10 ARHGEF1 ARHGEF28 ARID4B ARPC1A ATXN2 ATXN7L2 BCHE BICDL1 BLOC1S6
BLTP2 BRWD3 CANX CARD19 CBR1 CCDC171 CCDC82 CCT5 CDC7 CDH1 CDK10 CENPO CEP120 CFAP91 CHKB CHST1 CLDND1 CMC1 CNDP2 CPAP CPNE8 CSNK1G1 CYB561 DBT DCUN1D1
DDX19A DDX21 DDX24 DENND1A DNAJC13 DNAJC25 DNAJC25-GNG10 DPP10 DPY19L1 ELP1 EML4 EP300 EPB41L4A EPHA2 ERC1 FADS1 FAM43A FAT1 FBXO22 FMC1 FMC1-LUC7L2 FMN2 FNTA FOXD4 FOXD4L1
FOXD4L3 FOXD4L4 FOXD4L5 FOXD4L6 FOXM1 FRAS1 FZD2 GDAP1L1 GDAP2 GFOD2 GLDC GPR162 GPSM1 GRB10 GRID2 H1-2 H1-5 HEPH HES5 HPCA HSPH1 HYDIN IRX5 ITM2C KCNIP2
KIAA1549L KLHDC8A KLHL25 L3MBTL1 LAYN LDAF1 LGI3 LMLN LMNB1 LRRC41 LUZP2 LZTS3 MAP4 MAP6D1 MAP9 MAPK15 MARK1 MARK3 MCM3 MGST1 MRE11 MRPL3 MRPS30 MRPS35 MSH5
MTBP MTERF3 NAA35 NAALAD2 NAPA NBEAL1 NDP NDUFB10 NDUFS4 NECAP2 NFATC4 NFKBIZ NGFR NKTR NOP2 NSL1 NUP50 NUP85 NYAP1 NYNRIN OGT ONECUT2 OS9 P3H3 PAIP2
PARP14 PCDHB7 PCYT1B PDIA6 PEX19 PGM5 PIK3R2 PILRB PLCH2 PMS1 PPP1R26 PPT2 PRCP PSIP1 PTCD1 PTPN12 PTPN13 RARS1 RASA2 RENBP RESF1 RILPL1 RINT1 RNF24 ROBO2
RPL39 RPS6KL1 RUFY3 SART1 SCLY SCP2 SDHB SEL1L3 SERF1A SERF1B SERPINE1 SHISA6 SKI SLC30A10 SLC39A3 SMTN SNAPC4 SNX12 STAT2 STK39 STN1 STRN SYNE1 SYT13 TAF1C
TAS2R13 TAS2R14 TAS2R19 TAS2R20 TAS2R3 TAS2R30 TAS2R31 TAS2R33 TAS2R36 TAS2R4 TAS2R43 TAS2R45 TAS2R46 TAS2R50 TBC1D31 TEKT2 TENM1 THOC3 TIMCC TIMM50 TIMM8B TMA7 TMA7B TMEM256 TMEM38B
TMEM43 TNFRSF25 TPI1 TPM2 TPPP3 TRMO TSPAN17 TXLNG UCHL3 USP1 USP13 WASHC2A WASHC2C WDR11 WDR55 WIPF1 XBP1 XKR9 ZFP2 ZMAT5 ZMPSTE24 ZNF462 ZNF496 ZNF775 ZNRF3

Gene list: PMC4972535-mmc4.xlsx-commonly Regulated Genes-Down-Regulated Genes
Study: PMC4972535
